# noradrenergic neuron differentiation

Organism: Rattus norvegicus
Source: Gene Ontology annotations
Aspect: biological process
Evidence codes: IEA electronic annotation; IMP mutant phenotype; ISO sequence orthology

The process in which a relatively unspecialized cell acquires specialized features of an noradrenergic neuron, a neuron that secretes noradrenaline.

Genes annotated directly (7):
- Phox2a (paired-like homeobox 2a): acts upstream of or within, ISO
- Sox11 (SRY-box transcription factor 11): involved in, IMP PMID:20147379; IEA; ISO
- Phox2b (paired-like homeobox 2b): acts upstream of or within, ISO | involved in, ISO
- Sox4 (SRY-box transcription factor 4): involved in, ISO
- Ednra (endothelin receptor type A): involved in, ISO
- Edn1 (endothelin 1): involved in, IEA; ISO
- Slitrk1 (SLIT and NTRK-like family, member 1): acts upstream of or within, ISO

Further genes annotated to more specific terms (4):
- Ascl1 (achaete-scute family bHLH transcription factor 1)
- Insm1 (INSM transcriptional repressor 1)
- Rnf220 (ring finger protein 220)
- Zc4h2 (zinc finger C4H2-type containing)

Identifier: GO:0003357
Synonyms: norepinephrine secreting neuron differentiation
Parent terms: is a neuron differentiation
Child terms with annotated genes: noradrenergic neuron development (5); noradrenergic neuron fate commitment (1)
